Pathway: Imd signaling pathway core components (IMD-C)
Species: Drosophila melanogaster
Database: FlyBase signaling pathways
Identifier: FBgg0001195
Parent terms: subgroup of Imd signaling pathway (IMD)

Members (19):
ben, bsk, Diap2, Dredd, eff, Fadd, foxo, hep, IKKbeta, imd, Jra, kay, key, PGRP-LC, PGRP-LE, Rel, Tab2, Tak1, Uev1A
